MAGNESIUM SULFATE
Homo sapiens, DSigDB

Evidence: text mining of abstracts

Genes named with it (23):
- AATF (apoptosis antagonizing transcription factor): PMID 23304659, 19504058, 23052190, 23115436, 21575287, 23351280
- ACSM3 (acyl-CoA synthetase medium chain family member 3): PMID 21299874, 21489317, 22059101, 22966500, 24323299
- ALB (albumin): PMID 20178068, 22564611, 24586695, 23115436, 21077527, 24228177
- AQP3 (aquaporin 3 (Gill blood group)): PMID 21415534, 22085681, 22085681, 21094173, 23995803
- ARSA (arylsulfatase A): PMID 23825989, 23210066, 22778886, 23094900, 23333201, 24660159
- BBS9 (Bardet-Biedl syndrome 9): PMID 21381421, 22197609, 24491523, 24176325, 24491698, 24645527
- CACNA1S (calcium voltage-gated channel subunit alpha1 S): PMID 21514604, 21514604, 21610432, 21610432, 19933511, 19933511
- CYREN (cell cycle regulator of NHEJ): PMID 22197089, 20022278, 24418328, 21146952, 20347562, 22672948
- F3 (coagulation factor III, tissue factor): PMID 19639519, 23846412, 21974796, 22561110, 20519086
- F9 (coagulation factor IX): PMID 23586399, 23266689, 23266689, 24724442, 20519086
- GCK (glucokinase): PMID 24176325, 24491698, 24389475, 23436553, 23578933, 20529461
- GPX1 (glutathione peroxidase 1): PMID 25097524, 23436663, 20919798, 22046806, 21787646
- IL6 (interleukin 6): PMID 22341339, 20715974, 20715974, 21272846, 24949297, 23590581
- INS (insulin): PMID 22068124, 22564611, 24766936, 19504358, 20620469, 24821133
- IRF6 (interferon regulatory factor 6): PMID 22341339, 23590581, 22487382, 24586695, 23628437
- LDHA (lactate dehydrogenase A): PMID 22276469, 24640156, 21650032, 21168205, 21077527, 21077527
- MPO (myeloperoxidase): PMID 24502209, 22310734, 21514604, 21610432, 22447575, 22721827
- OXTR (oxytocin receptor): PMID 22175022, 20232710, 23048010, 21463540, 24901312, 25010869
- SERPINA6 (serpin family A member 6): PMID 23383864, 22956402, 22930148, 21189381, 19952054, 21114776
- SLC7A1 (solute carrier family 7 member 1): PMID 25097524, 23436663, 20919798, 22046806, 21787646, 23498342
- TNF (tumor necrosis factor): PMID 23351890, 20146991, 20146991, 22341339, 23859135, 21272846
- TRAPPC9 (trafficking protein particle complex subunit 9): PMID 20861550, 23831075, 24657207, 24592318, 23746412, 23431440
- VEGFA (vascular endothelial growth factor A): PMID 23725083, 24512978, 22763474, 22340563, 24799349
